Organism: Homo sapiens
Source: Enrichr library ARCHS4 TFs Coexp
Set type: genes whose expression correlates most with the named gene across public RNA-seq samples
Resource: http://amp.pharm.mssm.edu/archs4

Genes (299):
ADSS2, AK2, ANAPC1, ANLN, ANP32A, ANP32B, ARHGAP11A, ASPM, ATAD2, AURKB, BRCA1, BTF3, BUB1, BUB1B, C1QBP, CACYBP, CBX3, CCNA2, CCNB1, CCT2, CCT4, CCT5, CCT6A, CDC20, CDC25A,
CDC45, CDC6, CDC7, CDCA2, CDCA4, CDCA5, CDCA7, CDCA7L, CDK1, CDK2, CDKN3, CDT1, CEBPZ, CENPE, CENPH, CENPN, CENPU, CEP55, CHAF1A, CHEK1, CHML, CIP2A, CKAP2L, CKAP5, CKS1B,
CKS2, CLSPN, CSE1L, CTNNAL1, DCLRE1A, DDX18, DDX21, DDX46, DEPDC1, DEPDC1B, DESI2, DHX9, DIAPH3, DLGAP5, DNAJC9, DSCC1, DTL, E2F3, ECT2, EIF1AX, EIF2S2, EIF3A, EIF3E, EIF3J, ERH,
ESPL1, ETF1, EXO1, FAM149B1, FANCI, FBXO5, FEN1, FOXM1, G3BP1, GART, GINS1, GINS2, GLO1, GMNN, GMPS, GTSE1, H2AZ1, HASPIN, HDGF, HEATR1, HELLS, HJURP, HMGB2, HMMR, HNRNPA1,
HNRNPA2B1, HNRNPA3, HNRNPAB, HNRNPC, HNRNPD, HNRNPF, HNRNPK, HNRNPM, HNRNPR, HNRNPU, HSPA9, HSPD1, HSPE1, IARS1, IGF2BP1, IGF2BP3, ILF3, INCENP, IPO5, IPO7, IQGAP3, JPT2, KDM1A, KHDRBS1, KIF11,
KIF14, KIF15, KIF20A, KIF20B, KIF23, KIF2C, KIF4A, KIFC1, KPNB1, LARS1, LDHB, LMNB1, LMNB2, MAD2L1, MALSU1, MASTL, MCM10, MCM2, MCM3, MCM4, MCM6, MCM7, MCM8, MCMBP, MELK,
METAP2, MGME1, MIS18A, MIS18BP1, MKI67, MND1, MSH2, MSH6, MTHFD1, MYBL2, NAA50, NACA, NAP1L1, NASP, NCAPD2, NCAPG, NCAPG2, NCAPH, NDC1, NDC80, NEMP1, NOC3L, NONO, NPM1, NSA2,
NSD2, NUCKS1, NUDT21, NUF2, NUP153, NUP205, NUS1, NUSAP1, OIP5, ORC1, PA2G4, PAICS, PARP1, PAWR, PBK, PCLAF, PCNA, PDAP1, PLK4, PNN, POLA1, POLE2, POLR3G, POU5F1B, PPIA,
PPP1CC, PRIM1, PRKDC, PRPF40A, PRPS1, PRR11, PSIP1, PSMA4, PTBP1, PTMA, PUS7, RACGAP1, RAD18, RAD51AP1, RAD54L, RAN, RANBP1, RBBP7, RBBP8, RCC1, RCC2, RFC3, RFC4, RFWD3, RMI2,
RNASEH2A, RPL22, RPL4, RPS17, RPS23, RPS3A, RPS4X, RPS6, RPS7, RRM1, RRM2, RRP1B, RTRAF, RUMY2, RUMY4, SAE1, SASS6, SEPHS1, SERBP1, SGO1, SINHCAF, SKA3, SKP2, SLC16A1, SMARCC1,
SMC1A, SMC2, SMC3, SMC4, SNRPB, SNRPF, SPAG5, SPDL1, SRPK1, SRSF1, SSB, SSRP1, SUPT16H, SUPT3H, SUZ12, SYNCRIP, TARS1, TCF19, TCOF1, TFDP1, TICRR, TIMELESS, TMPO, TNPO1, TOMM20,
TOMM70, TOP2A, TOPBP1, TPR, TPX2, TRIP13, TTK, TYMS, U2SURP, UBA2, UBE2T, UNG, UQCRH, USP1, USP44, VRK1, WDHD1, WDR76, XPO1, XPOT, XRCC5, YBX1, ZNF367, ZWINT

Gene set: DEK human tf ARCHS4 coexpression
